Transcription factor: KLF9 (KLF transcription factor 9) (part 2 of 7)
Species: Homo sapiens
Database: UniBind robust binding sites
Method: ChIP-seq peaks with a well-placed motif match, within 1000 bases of a transcription start site; from most of the collection's experiments

Genes with a site, most supported first, continued:
CBX3P2, LPIN2, MYL12A, AP005329.3, TGIF1, MTCL1, ANKRD12, NDUFV2-AS1, TWSG1, TWSG1-DT, AP001033.3, RALBP1, VAPA, AC006238.1, NAPG, IMPA2, AFG3L2, PRELID3A, SPIRE1, PSMG2, PTPN2, SEH1L, RNMT, MIMS1, MIB1,
RBBP8, AC090912.1, MIR4741, CABLES1, SLC35D4, RIOK3, RMC1, NPC1, OSBPL1A, SS18, B4GALT6, TRAPPC8, RNF138, ENSG00000265008, MAPRE2, RMP24, ENSG00000278986, RPRD1A, SLC39A6, ENSG00000288917, ELP2, MOCOS, COSMOC, FHOD3, EPG5,
ARK2C, IER3IP1, ENSG00000267228, SMAD2, ACAA2, SCARNA17, ENSG00000267322, ENSG00000252139, CFAP53, CXXC1, MBD2, RAB27B, TXNL1, FECH, NEDD4L, MALT1, MALT1-AS1, SEC11C, LMAN1, RELCH, PIGN, ZCCHC2, AC064801.1, KDSR, KDSR-DT,
TIMM21, FBXO15, CNDP2, ZNF516-AS1, ADNP2, PARD6G, CDC34, BSG, FGF22, RNF126, AC004156.1, FSTL3, MED16, RNU6-9, ARID3A, GPX4, STK11, CBARP, ENSG00000267778, MIDN, ENSG00000288704, CIRBP, FAM174C, PWWP3A, REEP6,
PCSK4, MBD3, KLF16, IZUMO4, MOB3A, AP3D1, MIR6789, PLEKHJ1, SF3A2, OAZ1, ENSG00000273734, SPPL2B, LSM7, LMNB2, LINC01775, GADD45B, ZNF57, ENSG00000288906, TLE5, NFIC, FZR1, MFSD12, AC005786.2, TBXA2R, CACTIN-AS1,
CACTIN, TJP3, DAPK3, EEF2, PIAS4, ZBTB7A, MAP2K2, YJU2, ENSG00000280247, MPND, AC011498.1, HDGFL2, PLIN5, TIPE1, MYDGF, TICAM1, PLIN3, UHRF1, LOC105372253, RPL36, HSD11B1L, MICOS13, NRTN, VMAC, ENSG00000267314,
RANBP3, RANBP3-DT, RFX2, ALKBH7, SLC25A23, TNFSF9, TRIP10, SH2D3A, ARHGEF18, ENSG00000267852, STXBP2, AC008763.1, TRAPPC5, EVI5L, MAP2K7, AC010336.1, SNAPC2, CTXN1, ENSG00000269139, ELAVL1, ENSG00000289255, FBN3, CD320, RAB11B, RAB11B-AS1,
HNRNPM, ENSG00000279827, ZNF414, ZNF558, MBD3L1, AC008734.2, FBXL12, LOC124900430, RPL10P15, UBL5, OLFM2, COL5A3, MIR4322, MRPL4, AC011511.3, ICAM5, ENSG00000167807, FDX2, ICAM3, TYK2, CDC37, MIR1181, KEAP1, ATG4D, KRI1,
CDKN2D, SLC44A2, ILF3, TMED1, C19orf38, CARM1, SMARCA4, KANK2, DOCK6, RAB3D, TMEM205, CCDC159, PRKCSH, ODAD3, ZNF653, ENSG00000267477, ECSIT, ZNF44, WDR83OS, ENSG00000269590, DHPS, ENSG00000285589, TRIR, HOOK2, RNASEH2A,
DNASE2, AC020934.2, SYCE2, MIR5695, CALR, TRMT1, STX10, IER2, MRI1, ZSWIM4, ENSG00000267519, BRME1, CC2D1A, PODNL1, DCAF15, RFX1, AC022098.4, MISP3, MIR1199, ENSG00000141858, PRKACA, LOC124904642, ENSG00000266913, DDX39A, PKN1,
DNAJB1, TECR, MIR639, HACL2, MIR6795, NOTCH3, AKAP8, AC005785.1, WIZ, MIR1470, RAB8A, AP1M1, AC020911.3, KLF2, EPS15L1, ENSG00000289330, C19orf44, CALR3, CHERP, AC008764.6, SLC35E1, LOC105372295, MED26, ENSG00000141979, SMIM7,
ENSG00000268790, TMEM38A, SIN3B, MYO9B, HAUS8, USE1, OCEL1, GTPBP3, SLC27A1, PGLS, PGLS-DT, KCNN1, ARRDC2, MAST3, PIK3R2, ENSG00000268173, IFI30, PDE4C, JUND, MIR3188, LSM4, PGPEP1, SSBP4, AC010335.1, ELL,
FKBP8, UBA52, REX1BD, KLHL26, CRTC1, SUGP2, ARMC6, ENSG00000213999, ENSG00000064489, RFXANK, BORCS8, GATAD2A, AC092067.1, GMIP, ATP13A1, ZNF14, ENSG00000269107, ENSG00000283201, AC092329.4, CCNE1, URI1, DPY19L3, DPY19L3-DT, PDCD5, ANKRD27,
RGS9BP, GPATCH1, CEBPA, CEBPA-DT, PEPD, CHST8, KCTD15, WTIP, ZNF792, GRAMD1A, ENSG00000269303, KMT2B, U2AF1L4, ENSG00000188223, PSENEN, ENSG00000267120, ARHGAP33, APLP1, CAPNS1, ZFP14, ENSG00000266973, ZNF540, ZNF571, YIF1B, CATSPERG,
AC005625.1, GGN, SPRED3, SIRT2, NFKBIB, GMFG, SAMD4B, AC011445.2, PLEKHG2, DYRK1B, AKT2, PRX, SERTAD3, BLVRB, SPTBN4, NUMBL, HNRNPUL1, TMEM91, TGFB1, ARHGEF1, RABAC1, ZNF574, ENSG00000289115, DEDD2, GSK3A,
ENSG00000279539, ERF, ENSG00000268643, CIC, PAFAH1B3, PRR19, MEGF8, PHLDB3, ZNF283, ENSG00000267188, ZNF229, BCAM, NECTIN2, CLPTM1, AC011481.1, RELB, CLASRP, ENSG00000267348, PPP1R37, NKPD1, TRAPPC6A, BLOC1S3, KLC3, PPP1R13L, POLR1G,
ERCC1, FOSB, RTN2, PPM1N, VASP, OPA3, EML2, EML2-AS1, QPCTL, SNRPD2, SIX5, DMWD, IRF2BP1, PPP5D1P, CALM3, ENSG00000279161, DACT3, DACT3-AS1, SLC1A5, NPAS1, CCDC9, AC008532.1, INAFM1, DHX34, ENSG00000288827,
NAPA, BICRA, BICRA-AS2, LIG1, ZSWIM9, ODAD1, GRIN2D, CYTH2, LOC105372430, LMTK3, SACK1E, SPHK2, DBP, SEC1P, MAMSTR, FUT1, BCAT2, PPP1R15A, NUCB1, DHDH, LHB, SNRNP70, LIN7B, PPFIA3, C19orf73,
TRPM4, DKKL1, SLC17A7, PIH1D1, ALDH16A1, SCAF1, BCL2L12, IRF3, PRMT1, AP2A1, LOC105372435, PTOV1, PTOV1-AS1, PNKP, AKT1S1, TBC1D17, IL4I1, NUP62, ENSG00000287001, MYH14, NR1H2, POLD1, GARIN5A, EMC10, JOSD2,
ENSG00000269403, ENSG00000268889, ZNF841, ZNF616, ZNF816, ZNF816-ZNF321P, ZNF331, MYADM, ENSG00000228323, PRKCG, TNNT1, DNAAF3, LOC124904795, SYT5, AC010327.5, AC010327.7, PPP6R1, HSPBP1, KMT5C, AC020922.4, ISOC2, ZNF628, ENSG00000269859, FIZ1, ZNF865,
ZNF784, ZNF581, U2AF2, ZNF787, ZNF460, ZNF460-AS1, ZNF550, A1BG-AS1, RNF225, ZNF446, AC012313.7, SLC27A5, ZBTB45, TRIM28, RN7SL525P, UBE2M, ENSG00000267858, TMEM18, TMEM18-DT, ENSG00000223751, LINC01115, EIPR1, TRAPPC12, RNASEH1, RNASEH1-DT,
ENSG00000286905, ASAP2, ITGB1BP1, CPSF3, ADAM17, ENSG00000271855, YWHAQ, TAF1B, KLF11, RRM2, HPCAL1, LOC101929691, PDIA6, FLJ33534, CIMIP5, SLC66A3, SMC6, GEN1, LINC01376, MIR4757, LAPTM4A, ENSG00000223734, SDC1, PUM2, UBXN2A,
SF3B6, FAM228B, NCOA1, CENPO, PTRHD1, ADCY3, ASXL2, KIF3C, HADHA, HADHB, AGBL5, OST4, ABHD1, SLC5A6, ATRAID, CAD, SLC30A3, PPM1G, NRBP1, CCDC121, GPN1, MRPL33, BABAM2, RBKS, FOSL2,
YPEL5, DPY30, ENSG00000288937, SPAST, SLC30A6, SLC30A6-DT, BIRC6, TTC27, FEZ2, STRN, CYP1B1, CYP1B1-AS1, ATL2, HNRNPLL, SRSF7, GEMIN6, SOS1, MAP4K3, MAP4K3-DT, EML4, COX7A2L, AC010883.3, ZFP36L2, LINC01126, PLEKHH2,
C1GALT1C1L, PPM1B, ENSG00000273106, ENSG00000285542, EPAS1, CALM2, EPCAM, MSH2, MSH6, FOXN2, LOC105374593, PPP1R21, ENSG00000272663, CIMIP6, EML6, RTN4, CCDC88A, CCDC85A, VRK2, AC068193.1, FANCL, AC007250.1, BCL11A, PAPOLG, REL,
REL-DT, PUS10, PEX13, SANBR, AHSA2P, USP34-DT, XPO1, LOC107985767, ENSG00000289855, B3GNT2, TMEM17, UGP2, ENSG00000289943, SERTAD2, CEP68, LINC02245, C1D, PNO1, DNAAF10, PPP3R1, AC017083.1, APLF, FBXO48, GFPT1, GMCL1,
PCYOX1, TIMCC, AC022201.2, NAGK, AC007881.3, MCEE, MPHOSPH10, PAIP2B, ZNF638, EXOC6B, RAB11FIP5, AC010913.1, SMYD5, PRADC1, CCT7, FBXO41, ALMS1, ENSG00000285068, DGUOK, TET3, ENSG00000257800, MOB1A, MTHFD2, AC073263.2, DCTN1,
INO80B, INO80B-WBP1, WBP1, DOK1, SEMA4F, HK2, POLE4, TMSB10, AC062037.3, PARTICL, MAT2A, RNF181, ENSG00000288858, TMEM150A, ST3GAL5, ENSG00000232504, CD8A, EIF2AK3, RPIA, TMEM127, SNRNP200, CNNM3, ENSG00000289135, SEMA4C, COX5B,
ACTR1B, LOC124900516, TMEM131, VWA3B, TSGA10, AC079447.1, C2orf15, LIPT1, ENSG00000273155, PDCL3, RPL31, AC016738.1, MAP4K4, MRPS9, MRPS9-AS2, ROSSALIND, GCC2, LIMS1, GCC2-AS1, CCDC138, SEPTIN10, SOWAHC, TMEM87B, AC093675.1, ZC3H6,
TTL, SLC20A1, ENSG00000237753, CKAP2L, SLC35F5, CCDC93, ENSG00000279227, INSIG2, DBI, C2orf76, TMEM177, PTPN4, TMEM185B, RALB, RNU4ATAC, ENSG00000265451, NIFK, TSN, MAP3K2, MAP3K2-DT, AC068282.2, SFT2D3, POLR2D, AMMECR1L, SAP130,
SMPD4, MZT2B, VMA22, IMP4, SMPD4BP, MZT2A, CCNT2, ENSG00000224043, RAB3GAP1, MCM6, DARS1, DARS1-AS1, CXCR4, ENSG00000228043, SPOPL, ORC4, MBD5, KIF5C, LYPD6, RIF1, STAM2, AC079790.2, FMNL2, ARL6IP6, PRPF40A,
NR4A2, GPD2, ACVR1, UPP2, PKP4, CCDC148, WDSUB1, MARCHF7, AC009961.1, TANK, ENSG00000224467, GCA, COBLL1, AC019197.1, TTC21B, STK39, CERS6, PPIG, UBR3, ERICH2, ENSG00000234350, DCAF17, METTL8, SLC25A12, HAT1,
ITGA6, PDK1, ENSG00000225205, SP3, ENSG00000289296, GPR155, ENSG00000226853, ATF2, MIR933, AC096649.1, MTX2, LINC01116, LINC01117, NFE2L2, AC079305.1, PDE11A, PRKRA, PJVK, PLEKHA3, NUP35, HIBCH, NAB1, AC006460.2, NABP1, ENSG00000288900,
STK17B, COQ10B, HSPD1, HSPE1, HSPE1-MOB4, MOB4, SPATS2L, SGO2, BZW1, BZW1-AS1, TMEM237, AC007279.2, FZD7, AC069148.1, BMPR2, AC064836.3, FAM117B, NBEAL1, CYP20A1, ENSG00000289294, ABI2, AC080075.1, PARD3B, ENSG00000227946, METTL21A,
CCNYL1, FZD5, IDH1, IDH1-AS1, KANSL1L, AC006994.2, BARD1, SNHG31, ATIC, SMARCAL1, ENSG00000235042, ARPC2, AAMP, PNKD, TMBIM1, CTDSP1, USP37, CNOT9, BCS1L, ZNF142, RNF25, STK36, TTLL4, LOC124906119, NHEJ1,
CNPPD1, ENSG00000290093, ZFAND2B, ABCB6, TUBA4A, TUBA4B, DNAJB2, DNPEP, DNPEP-AS1, CHPF, TMEM198, FARSB, CUL3, TRIP12, FBXO36, CAB39, COPS7B, GIGYF2, AGAP1, LRRFIP1, SCLY, PER2, ENSG00000283635, ASB1, NDUFA10,
ANKMY1, DUSP28, CAPN10, CAPN10-DT, SNED1, HDLBP, SEPTIN2, ATG4B, THAP4, ING5, AC114730.1, C20orf96, NRSN2-AS1, NRSN2, TRIB3, RBCK1, PSMF1, AL110114.1, FKBP1A, ENSG00000274322, MIR6869, NSFL1C, PTPRA, LZTS3, ENSG00000289183,
ITPA, ENSG00000289494, SLC4A11, AL109976.1, DNAAF9, ADISSP, CDC25B, AP5S1, MAVS, RNF24, PCNA, CDS2, CHGB, TRMT6, MCM8, ENSG00000286235, TMX4, ENSG00000229766, PLCB4, ANKEF1, SNAP25, SNAP25-AS1, AL050403.2, BTBD3, ESF1,
NDUFAF5, SEL1L2, MACROD2, KIF16B, DSTN, RRBP1, ZNF133, DZANK1, POLR3F, RBBP9, DTD1, RIN2, AL121761.1, CFAP61, CRNKL1, RALGAPA2, KIZ, XRN2, AL117332.1, LOC284788, NXT1, LINC01431, GZF1, NAPB, APMAP,
AL035661.2, ENTPD6, NINL, ENSG00000226465, HM13-AS1, ID1, ENSG00000289875, BCL2L1, POFUT1, PLAGL2, ASXL1, NOL4L, DNMT3B, MAPRE1, SNTA1, CBFA2T2, PXMP4, RALY, RALY-AS1, AHCY, DYNLRB1, Y_RNA, PIGU, NCOA6, ACSS2,
TRPC4AP, ENSG00000235214, EIF6, GDF5, CEP250, ERGIC3, SPAG4, PHF20, AL035420.1, NORAD, EPB41L1, DLGAP4, TGIF2, RBL1, AL136172.1, BLCAP, AL109614.1, CTNNBL1, SNHG11, ACTR5, DHX35, ENSG00000261431, AL023803.3, MAFB, TOP1,
PLCG1, PLCG1-AS1, ZHX3, LPIN3, CHD6, IFT52, Z98752.4, MYBL2, OSER1, OSER1-DT, CCN5, PABPC1L, TOMM34, DBNDD2, UBE2C, TNNC2, SNX21, CTSA, PLTP, ZNF335, SLC12A5, SLC12A5-AS1, SLC35H1, LOC124904917, ELMO2,
NCOA3, LINC00494, PREX1, B4GALT5, SLC9A8, RNF114, CEBPB, CEBPB-AS1, LINC01271, PTPN1, BCAS4, DPM1, MOCS3, ATP9A, ZFP64, ZNF217, PFDN4, MIMS2, RTF2, BMP7, LOC112268270, RBM38, PMEPA1, NKILA, RAB22A,
ENSG00000291067, VAPB, GNAS, ATP5F1E, ENSG00000289837, PRELID3B, FAM217B, PPP1R3D, LSM14B, SS18L1, ENSG00000130703, CABLES2, SLCO4A1, AL357033.1, TCFL5, DIDO1, GID8, YTHDF1, NKAIN4, ARFGAP1, PPDPF, HELZ2, STMN3, ARFRP1, ZGPAT,
TPD52L2, ENSG00000268858, ENSG00000290226, DNAJC5, MIR647, MIR1914, UCKL1, PRPF6, TCEA2, OPRL1, RGS19, RBM11, HSPA13, SOD1, ENSG00000234509, SCAF4, MIS18A, URB1, ENSG00000256073, SYNJ1, PAXBP1-AS1, ENSG00000223799, IL10RB, GART, SON,
DONSON, ITSN1, CRYZL1, SLC5A3, MRPS6, ENSG00000272657, SETD4, ENSG00000236677, CBR3, CBR3-AS1, DOP1B, MORC3, AP000692.2, CHAF1B, HLCS, HLCS-AS1, PIGP, TTC3, VPS26C, AP001412.1, PSMG1, AF129408.1, BRWD1, ENSG00000255568, HMGN1,
GET1, GET1-SH3BGR, BACE2, MIR3197, MX1, ENSG00000227702, RIPK4, ENSG00000289513, ABCG1, RSPH1, RSPH1-DT, SLC37A1, WDR4, NDUFV3, PKNOX1, PDXK, CSTB, TRAPPC10, PFKL, LRRC3, LRRC3-DT, ENSG00000228709, SUMO3, PTTG1IP, ENSG00000289009,
POFUT2, ENSG00000223768, SLC19A1, PCBP3, LSS, MCM3AP-AS1, MCM3AP, YBEY, C21orf58, PCNT, DIP2A, ENSG00000289421, PRMT2, TMEM121B, LINC01664, MIR648, SLC25A1, CLTCL1, ENSG00000287146, HIRA, MRPL40, CDC45, SEPTIN5, SEPT5-GP1BB, GNB1L,
RTL10, ENSG00000289960, ARVCF, TANGO2, PRODHLP, DGCR6L, AC007663.3, ZNF74, MED15, SNAP29, PI4KA, CRKL, YDJC, ENSG00000284630, PPM1F, KIAA1671, HPS4, SRRD, TPST2, Z99774.1, MIATNB, ENSG00000275942, ENSG00000276991, PITPNB, TTC28-AS1,
ENSG00000277460, KREMEN1, GAS2L1, AP1B1, ENSG00000290778, NIPSNAP1, ASCC2, MTMR3, CASTOR1, TBC1D10A, DUSP18, OSBP2, MORC2, TUG1, SMTN, LIMK2, PATZ1, SFI1, PISD, DEPDC5, ENSG00000285404, YWHAH, FBXO7, TIMP3, LARGE1,
LINC01399, HMGXB4, TOM1, AL008635.1, MIR6819, AL022313.2, FOXRED2, MPST, TST, KCTD17, CARD10, GGA1, TRIOBP, GCAT, ANKRD54, POLR2F, C22orf23, PLA2G6, MAFF, TMEM184B, DMC1, SUN2, CBX7, MIEF1, ATF4,
TNRC6B, ENSG00000261202, SGSM3, MRTFA, RBX1, RANGAP1, TEF, ACO2, PHF5A, POLR3H, PMM1, DESI1, XRCC6, SNU13, SREBF2, LINC01315, RRP7BP, CYB5R3, ARFGAP3, PACSIN2, TTLL1, BIK, PRR5, PRR5-ARHGAP8, SIRAL2,
LOC124905134, PPARA, CDPF1, ENSG00000289858, TTC38, GTSE1-DT, ENSG00000288754, TBC1D22A, TRCR1, ZBED4, ALG12, CRELD2, MIR6821, TRABD, TUBGCP6, ENSG00000288871, HDAC10, PPP6R2, SYCE3, ARSA, ENSG00000289244, ENSG00000251322, SETMAR, EDEM1, AC026202.3,
RAD18, SETD5, THUMPD3-AS1, BRPF1, OGG1, TADA3, ARPC4, ARPC4-TTLL3, IL17RC, ENSG00000288550, BRK1, IRAK2, ENSG00000272410, ENSG00000289763, SEC13, ATG7, IQSEC1, HDAC11, HDAC11-AS1, TMEM43, XPC, LSM3, SLC6A6, CAPN7, COL6A4P1,
SH3BP5, EAF1, METTL6, HACL1, BTD, ANKRD28, AC090945.1, DPH3, OXNAD1, TBC1D5, LOC105376975, EFHB, RAB5A, SGO1, ENSG00000231304, NKIRAS1, TOP2B, NGLY1, SLC4A7, CMC1, OSBPL10, ZNF860, CMTM6, DYNC1LI1, CRTAP,
FBXL2, LOC124909362, UBP1, CLASP2, PDCD6IP, PDCD6IP-DT, MLH1, EPM2AIP1, CTDSPL, ITGA9-AS1, ENSG00000290076, PLCD1, OXSR1, XYLB, ACVR2B, WDR48, SCN11A, AC092053.2, SLC25A38, AC104850.2, ENSG00000223797, CTNNB1, SEC22C, NKTR, LOC124906232,
ANO10, KIAA1143, KIF15, TMEM42, MIR564, EXOSC7, ZDHHC3, LARS2, LIMD1, SACM1L, ENSG00000230530, ALS2CL, TMIE, CCDC12, PTPN23, PTPN23-DT, SCAP, ELP6, CSPG5, SMARCC1, CDC25A, NME6, ENSG00000289043, ENSG00000164053, AC134772.1,
PFKFB4, CELSR3, ENSG00000228350, IP6K2, PRKAR2A, PRKAR2A-AS1, SLC25A20, WDR6, DALRD3, NDUFAF3, MIR191, IMPDH2, AC137630.3, QRICH1, ENSG00000290315, QARS1, USP4, NICN1, ENSG00000283189, DAG1, BSN, BSN-DT, APEH, GMPPB, IP6K1,
INKA1, TRAIP, RBM6, MIR5787, GNAI2, HYAL3, NAA80, HYAL2, RASSF1, RASSF1-AS1, HEMK1, CISH, MAPKAPK3, DCAF1, TEX264, LOC124906237, DUSP7, POC1A, ALAS1, TWF2-DT, TWF2, WDR82, GLYCTK, PHF7, BAP1,
NISCH, UQCC5, GNL3, PBRM1, RFT1, TKT, DCP1A, CHDH, IL17RB, ARHGEF3, AC097358.2, IL17RD, APPL1, HESX1, SLMAP, ABHD6, CEP15, PTPRG-AS1, ATXN7, SLC25A26, LRIG1, MITF, FOXP1, LINC00877, SHQ1,
GBE1, CGGBP1, ZNF654, LOC128031834, CPOX, NIT2, TOMM70, TFG, SENP7, PCNP, ZBTB11, ZBTB11-AS1, CBLB, ENSG00000288848, ENSG00000242759, DUBR, IFT57, CIP2A, DZIP3, SLC35A5, ATG3, RMP64, NEPRO-AS1, USF3, ZDHHC23,
AC128687.2, IGSF11, ARHGAP31-AS1, TMEM39A, POGLUT1, TIMMDC1, ENSG00000272662, COX17, GSK3B-DT, RABL3, GTF2E1, STXBP5L, AC072026.2, FAM162A, MIX23, KPNA1, LOC107984000, HSPBAP1, ADCY5, MYLK, ITGB5, OSBPL11, FAM86JP, LINC02614, AC092903.2,
KLF15, TXNRD3, CHCHD6, PLXNA1, ABTB1, SEC61A1, RUVBL1, EEFSEC, GATA2, RPN1, CFAP92, HMCES, AC137695.3, PLXND1, TMCC1, TMCC1-DT, PIK3R4, ASTE1, NEK11, NUDT16, NUDT16-DT, DNAJC13, NPHP3, NPHP3-AS1, NPHP3-ACAD11,
RYK, ANAPC13, CEP63, ENSG00000288700, PPP2R3A, STAG1, STAG1-DT, NCK1, NCK1-DT, ARMC8, NME9, MRPS22, COPB2, COPB2-DT, SLC25A36, RASA2, RNF7, ENSG00000285558, ATR, TRPC1, AC072028.1, DIPK2A, HLTF, HLTF-AS1, HPS3,
COMMD2, RNF13, PFN2, SIAH2, ENSG00000289005, P2RY1, ENSG00000289885, AC117394.2, RAP2B, MISO1, GMPS, SSR3, TIPARP, LINC00886, ENSG00000240875, RNA5SP146, AC092944.1, MFSD1, AC080013.5, IFT80, SMC4, TRIM59, TRIM59-IFT80, KPNA4, KRT8P12,
PPM1L, GPR160, PHC3, PRKCI, SKIL, TNIK, ENSG00000279673, FNDC3B, ECT2, PIK3CA, PIK3CA-DT, MFN1, GNB4, RPL29P34, ACTL6A, ATP11B, ENSG00000240063, MCCC1, YEATS2, ABCC5, AC131235.3, EIF2B5, ENSG00000272721, DVL3, AP2M1,
ABCF3, VWA5B2, CAMK2N2, PSMD2, EIF4G1, FAM131A, CLCN2, POLR2H, MAGEF1, LOC107986163, VPS8, C3orf70, IGF2BP2, TRA2B, DNAJB11, TBCCD1, RFC4, AC112907.1, ST6GAL1, LPP, LPP-AS2, TPRG1, ENSG00000234076, IL1RAP, FGF12-AS2,
MB21D2, OPA1, EEF1A1P23, ENSG00000289385, TMEM44, ENSG00000229334, LSG1, XXYLT1, LOC124909475, ACAP2, PPP1R2, AC069213.1, TNK2, ENSG00000289747, TFRC, PCYT1A, UBXN7, PIGX, CEP19, DLG1, DLG1-AS1, DRC9, LMLN, ATP5ME, MYL5,
PCGF3, PCGF3-AS1, DGKQ, IDUA, FGFRL1, ENSG00000273179, CTBP1, UVSSA, AC147067.1, SLBP, TACC3, TMEM129, NSD2, MXD4, RNF4, TNIP2, SH3BP2, ADD1, SLC75A1, ENSG00000249673, HTT, HTT-AS, RGS12, LRPAP1, FAM86EP,
ENSG00000253917, LYAR, ZBTB49, JAKMIP1, C4orf50, JAKMIP1-DT, WFS1, MAN2B2, ENSG00000287331, KIAA0232, TBC1D14, AC097382.3, TADA2B, CFAP184, GRPEL1, ENSG00000245468, ABLIM2, ENSG00000290015, ACOX3, GPR78, WDR1, RNA5SP155, RAB28, CPEB2-DT, CPEB2,
FBXL5, ZBED11, ENSG00000288606, LAP3, LCORL, ZCCHC4, ANAPC4, RELL1, PGM2, KLF3, ENSG00000231160, KLHL5, UGDH, UGDH-AS1, SMIM14, SMIM14-DT, N4BP2, ENSG00000205794, APBB2, UCHL1, UCHL1-DT, SLC30A9, COMMD8, LOC107986277, NIPAL1,
CNGA1, TEC, SLAIN2, OCIAD1, AC104066.4, SCFD2, FIP1L1, ENSG00000282278, TMEM165, SRD5A3-AS1, EXOC1, CEP135, PAICS, PPAT, SRP72, ENSG00000289393, REST, UBA6, UBA6-DT, RUFY3, GRSF1, DCK, RCHY1, THAP6, G3BP2,
USO1, NUP54, ENSG00000286074, SCARB2, FAM47E, STBD1, ENSG00000289515, SEPTIN11, ENSG00000289586, CCNI, ENSG00000289496, CCNG2, CNOT6L, ENSG00000289379, BMP2K, BMP2K-DT, PRDM8, RASGEF1B, HNRNPD, ENSG00000272677, HNRNPDL, ENOPH1, SEC31A, LIN54, COPS4,
COQ2, ABRAXAS1, CDS1, C4orf36, AFF1, KLHL8, PPM1K, PPM1K-DT, HERC5, HERC3, PDLIM5, RAP1GDS1, ENSG00000289532, ENSG00000214559, ADH5, LOC100507053, LAMTOR3, DNAJB14, H2AZ1, PPP3CA, PPP3CA-DT, PAPSS1, CYP2U1-AS1, HADH, OSTC,
SEC24B, SEC24B-AS1, MCUB, CASP6, PLA2G12A, GAR1, GAR1-DT, AP1AR, ENSG00000260526, ALPK1, SEC24D, PDE5A, ANXA5, BLTP1, BBS12, ENSG00000224786, AFG2A, NUDT6, ANKRD50, PGRMC2, JADE1, ELF2, ENSG00000288785, NDUFC1, NAA15,
RAB33B, RAB33B-AS1, SCOC, ENSG00000196951, ELMOD2, NOAZFP, INPP4B, SMARCA5, ENSG00000151611, SLC10A7, ENSG00000288998, DCLK2, ARFIP1, TIGD4, ENSG00000287642, MND1, TMEM131L, PPID, RAPGEF2, NAF1, TMEM192, PALLD, AC080188.1, CLCN3, ENSG00000198948,
GALNT7, GALNT7-DT, HMGB2, ENSG00000288728, SAP30-DT, SAP30, SPCS3, SPCS3-AS1, ENSG00000289149, ING2, ENSG00000271538, CASP3, LRP2BP, ANKRD37, CYP4V2, FLJ38576, ENSG00000248925, PDCD6, PDCD6-AHRR, TPPP, ENSG00000289088, ZDHHC11B, LOC124906471, LPCAT1, ICE1,
ICE1-DT, MED10, ENSG00000287031, NSUN2, SRD5A1, MARCHF6-DT, MARCHF6, ANKRD33B, DNAH5, TRIO, ZNF622, ENSG00000289112, RETREG1, AC022113.1, MYO10, PDZD2, MTMR12, ZFR, SUB1, DNAJC21, NADK2, RICTOR, ENSG00000289196, PTGER4, ENSG00000289540,
OXCT1, ENSG00000248668, ZBTB35, HMGCS1, PAIP1, PELO-AS1, ITGA2, ITGA2-AS1, MOCS2, MOCS2-DT, ARL15, ENSG00000288957, PLPP1, SLC38A9, MAP3K1, SETD9, AC008937.1, GPBP1, ENSG00000289152, ENSG00000288936, ZSWIM6, KIF2A, ENSG00000288643, DIMT1, ENSG00000269961,
ERBIN, MAST4, PIK3R1, CCNB1, AC010273.2, CENPH, ENSG00000280187, MRPS27, TNPO1, ANKRA2, UTP15, ARHGEF28, ANKRD31, POC5, AGGF1, ENSG00000285000, ZBED3, ZBED3-AS1, PDE8B, TBCA, SCAMP1, SCAMP1-AS1, LHFPL2, MTX3, SERINC5,
ENSG00000288741, MSH3, DHFR, ATG10, RASA1, CETN3, CETN3-AS1, MBLAC2, POLR3G, LYSMD3, MIR2277, ENSG00000287180, ARB2A, ARB2A-DT, RFESD, CAST, AC009126.1, LNPEP, CHD1, LOC100289230, GIN1, PPIP5K2, MACIR, PJA2, MAN2A1,
STARD4, STARD4-AS1, ENSG00000224032, SNORA13, EPB41L4A, EPB41L4A-DT, APC, REEP5, DCP2, TRIM36, CCDC112, FEM1C, TMED7, TMED7-TICAM2, ATG12, AP3S1, DMXL1, ENSG00000249494, HSD17B4, SRFBP1, SNX24, ENSG00000249996, PPIC, ALDH7A1, PRRC1,
SLC12A2, SLC12A2-DT, FBN2, ISOC1, CDC42SE2, SLC22A4, IRF1, KIF3A, SOWAHA, AFF4, AFF4-DT, HSPA4, ENSG00000279691, AC113410.4, VDAC1, AC008608.2, TCF7, SKP1, PPP2CA, MIR3661, ENSG00000270177, ENSG00000272772, CDKL3, UBE2B, ENSG00000273345,
JADE2, PCBD2, ENSG00000279799, FAM13B, ENSG00000246323, BRD8, KIF20A, CDC25C, KDM3B, HSPA9, CTNNA1-AS1, CTNNA1, ENSG00000280987, SNHG4, SPATA24, UBE2D2, CXXC5, CXXC5-AS1, CYSTM1, ANKHD1, ANKHD1-EIF4EBP3, TMCO6, WDR55, VTRNA1-1, ENSG00000292256,
ENSG00000288892, DIAPH1, ENSG00000228737, RELL2, HDAC3, FCHSD1, PCDH1, DELE1, ARHGAP26, NR3C1, PRELID2, ABLIM3, PPARGC1B, TCOF1, GPX3, ANXA6, AC008641.1, GM2A, ATOX1, LOC100652758, G3BP1, SAP30L, SAP30L-AS1, LARP1, CNOT8,
GEMIN5, CYFIP2, ENSG00000253653, LSM11, CLINT1, RNF145, AC134043.2, PTTG1, WWC1, RANBP17, NPM1, STK10, UBTD2, NEURL1B, ERGIC1, RPL26L1, RPL26L1-AS1, ATP6V0E1, CREBRF, BNIP1, ENSG00000253172, STC2, BOD1, KIAA1191, NOP16,
HIGD2A, RNF44, TSPAN17, UIMC1, ZNF346, FGFR4, NSD1, RAB24, PRELID1, MXD3, GRK6, PDLIM7, DDX41, FAM193B, ENSG00000272459, TMED9, B4GALT7, N4BP3, RMND5B, NHP2, ENSG00000289726, PHYKPL, COL23A1, ZNF354A, ZNF879,
RUFY1, CANX, MGAT4B, SQSTM1, MRNIP, MRNIP-DT, TBC1D9B, RNF130, MAPK9, MAPK9-DT, GFPT2, CNOT6, MGAT1, ENSG00000280161, ZFP62, TRIM41, MIR4638, ENSG00000233937, DUSP22, ENSG00000287265, LINC01011, NQO2, NQO2-AS1, RIPK1, ENSG00000272277,
BPHL, TUBB2A, TUBB2B, PSMG4, AL138831.2, ENSG00000288904, ECI2, ECI2-DT, AL136309.4, RPP40, LYRM4-AS1, FARS2, LYRM4, AL031123.2, AL139095.5, SSR1, RIOK1, CAGE1, TXNDC5, EEF1E1, LOC105374910, ENSG00000265818, C6orf52, PAK1IP1, ELOVL2,
ELOVL2-AS1, TMEM170B, HIVEP1, GFOD1, ENSG00000237786, SIRT5, NOL7, ENSG00000261071, RANBP9, MCUR1, CD83, ENSG00000285639, AL353152.2, ENSG00000271888, JARID2, JARID2-AS1, DTNBP1, MYLIP, GMPR, ATXN1, ENSG00000229931, ENSG00000289863, TPMT, KDM1B, E2F3,
KIAA0319, C6orf62, LINC02828, GMNN, CARMIL1, H4C3, H2BC4, ENSG00000291336, H1-4, ENSG00000291338, H2BC5, ENSG00000289117, H2BC6, ENSG00000283064, H4C4, HCG11, HMGN4, ZNF322, ZKSCAN8, ZSCAN9, ZSCAN26, ENSG00000276302, SMIM29, SMIM29-AS1, NUDT3,
RPS10, RPS10-NUDT3, ANKS1A, ZNF76, PPARD, FANCE, TEAD3, FKBP5, LHFPL5, KCTD20, PXT1, PPIL1, MTCH1, PIM1, CCDC167, ZFAND3, ZFAND3-DT, BTBD9, SAYSD1, KCNK5, OARD1, NFYA, FOXP4, TFEB, FRS3,
ENSG00000124593, PRICKLE4, TOMM6, BYSL, MED20, ENSG00000288721, CCND3, TRERF1, TBCC, PEX39, CNPY3, ENSG00000287825, GNMT, KLHDC3, MEA1, RRP36, CUL7, MRPL2, KLC4, CUL9, ZNF318, ENSG00000287055, ABCC10, POLR1C, LRRC73,
XPO5, POLH, MAD2L1BP, GTPBP2, VEGFA, AL136131.3, TMEM63B, MRPL14, HSP90AB1, SLC35B2, NFKBIE, CDC5L, SUPT3H, TNFRSF21, C6orf141, EFHC1, PAQR8, TRAM2, TRAM2-AS1, GCLC, ZNF451, PTP4A1, AL135905.1, LOC128125822, LMBRD1,
MIR30A, KHDC1, EEF1A1, SENP6, MYO6, HMGN3, LCA5, AL391840.3, TTK, TENT5A, IBTK, TPBG, ENSG00000286875, UBE3D, DOP1A, PGM3, RWDD2A, SYNCRIP, ENSG00000271793, ZNF292, LOC124901355, SLC35A1, PNRC1, PNRC1-DT, MAP3K7,
EPHA7, ENSG00000289081, MANEA, MANEA-DT, NDUFAF4, POU3F2, FAXC, GRIK2, PRDM1, CRYBG1, RTN4IP1, QRSL1, CD24, MTRES1, SEC63, ENSG00000272476, OSTM1, ENSG00000287044, SESN1, CEP57L1, SMPD2, PPIL6, MICAL1, ZBTB24, ZBTB24-DT,
FIG4, AK9, WASF1, CDC40, CDK19, GTF3C6, REV3L, TRAF3IP2-AS1, FYN, FYN-DT, DSE, TSPYL1, KPNA5, DCBLD1, CEP85L, ASF1A, MCM9, AL137009.1, HSF2, HEY2, HEY2-AS1, NCOA7, HINT3, EPB41L2, ENPP1,
MYB, BCLAF1, LOC124901408, MAP7, TNFAIP3, ENSG00000237499, HEBP2, ENSG00000215878, ABRACL, HECA, VTA1, NMBR, AIG1, PEX3, ADAT2, PLAGL1, SF3B5, STX11, UTRN, FBXO30, EPM2A-DT, SHPRH, ADGB, ADGB-DT, TAB2,
PPIL4, KATNA1, LATS1, LOC645967, PCMT1, LRP11, RAET1E-AS1, RAET1G, ULBP1, RAET1K, MTHFD1L, DCPH1, RMND1, FBXO5, AL080276.2, SCAF8, ARID1B, SERAC1, GTF2H5, TMEM181, DYNLT1, EZR, LINC02901, TCP1, MRPL18,
IGF2R, MPC1, ENSG00000261420, RPS6KA2, RNASET2, ENSG00000249141, MIR3939, LINC01558, WDR27, C6orf120, ENSG00000285733, LOC102724511, LOC105378153, PDGFA, PDGFA-DT, PRKAR1B, SUN1, GPR146, CHLSN, ZFAND2A, ZFAND2A-DT, MICALL2, ENSG00000225981, MAFK, MAD1L1,
NUDT1, MRM2, ENSG00000286192, SNX8, EIF3B, CHST12, MIR4648, BRAT1, TTYH3, GNA12, AC092428.1, RADIL, RNF216P1, ACTB, AC006483.2, EIF2AK1, AC004895.1, USP42, FAM220A, SMIM10L3, RAC1, DAGLB, KDELR2, INTS15, LOC124901582,
ZNF316, GLCCI1, VWDE, ARL4A, ETV1, ANKMY2, BZW2, TSPAN13, POLR1F, SP4, ENSG00000290069, CDCA7L, HYCC1, TRA2A, FAM221A, AC006026.3, NFE2L3, CBX3, HNRNPA2B1, LINC02981, SKAP2, TAX1BP1, TAX1BP1-AS1, ENSG00000225264, DPY19L2P3,
FKBP14, ZNRF2, NOD1, AVL9, LSM5, ENSG00000237004, KBTBD2, RP9P, FKBP9, NT5C3A, BBS9, RP9, ENSG00000228015, HERPUD2, HERPUD2-AS1, SEPTIN7, SEPTIN7-DT, EEPD1, ANLN, MATCAP2, STARD3NL, VPS41, RALA, AC004837.4, CDK13,
MPLKIP, SUGCT, STK17A, MRPS24, UBE2D4, POLM, POLD2, NUDCD3, TMED4, AC004938.2, PPIA, PURB, AC004854.2, CCM2, UPP1, FIGNL1, ENSG00000290114, GRB10, COBL, ENSG00000239985, CCT6A3P, ENSG00000289108, GUSB, ASL, CRCP,
ENSG00000290090, KCTD7, ENSG00000284461, LOC100996437, ENSG00000289015, RABGEF1, AC027644.3, ENSG00000289177, GTF2IRD1P1, ENSG00000291153, PMS2P4, FZD9, BCL7B, TBL2, VPS37D, BUD23, DNAJC30, ABHD11, CLDN3, RFC2, GTF2IRD1, GTF2I, RCC1L, HIP1, POR,
MIR4651, TMEM120A, HSPB1, YWHAG, ZP3, PTPN12, RSBN1L, APTR, TMEM60, PHTF2, PCLO, DMTF1, DMTF1-AS1, TMEM243, DBF4, SLC25A40, SRI, AC003991.1, CFAP69, ENSG00000289836, CLDN12, ENSG00000273299, AC002456.1, CDK14, CYP51A1,
CYP51A1-AS1, LRRD1, PEX1, RBM48, FAM133B, CDK6, VPS50, BET1, CASD1, SLC25A13, BRI3, BAIAP2L1, ARPC1A, ENSG00000284292, LOC105375421, ARPC1B, ATP5MF, ATP5MF-PTCD1, ZNF789, ZNF394, ZKSCAN5, MCM7, AP4M1, TAF6, CNPY4,
TRAPPC14, STAG3, GPC2, ZCWPW1, MEPCE, PPP1R35, PPP1R35-AS1, NYAP1, AC092849.3, AGFG2, LRCH4, FBXO24, PCOLCE-AS1, MOSPD3, GNB2, POP7, EPHB4, SLC12A9, SLC12A9-AS1, TRIP6, MIR6875, UFSP1, AP1S1, VGF, NAT16,
SH2B2, PRKRIP1, ORAI2, FBXL13, ARMC10, SRPK2, PUS7, SYPL1, NAMPT, NAMPT-AS1, DUS4L, COG5, DUS4L-BCAP29, BCAP29, AC004839.2, DLD, NRCAM, PNPLA8, SAMTOR, SMIM30, ENSG00000289630, CAV2, CAV2-DT, CAV1, FAM3C,
WASL, WASL-DT, GPR37, GCC1, ARF5, HILPDA, HILPDA-AS1, ENSG00000273184, METTL2B, CCDC136, IRF5, TNPO3, TPI1P2, AHCYL2, SMKR1, NRF1, AC078846.1, LOC105375501, ENSG00000290319, UBE2H, ENSG00000244036, CEP41, MEST, COPG2, AC234644.2,
LINC-PINT, MKLN1, MKLN1-AS, PODXL, CNOT4, NUP205, STMP1, MTPN, KIAA1549, LUC7L2, FMC1, FMC1-LUC7L2, AC083880.1, PARP12, CASP2, ENSG00000231840, ZYX, FAM131B-AS2, EZH2, PDIA4, ZNF786, KRABD3, ZNF775, ABCB8, AC010973.1,
SLC4A2, AGAP3, AC005486.1, NUB1, RHEB, PRKAG2, LINC01003, ENSG00000214106, PAXIP1, PAXIP1-DT, INSIG1, INSIG1-DT, RBM33, RBM33-DT, AC009403.2, LMBR1, MNX1, ENSG00000243479, UBE3C, NCAPG2, ESYT2, ERI1, PPP1R3B, TNKS, MSRA,
ENSG00000260093, AC034111.2, ENSG00000253695, PINX1, MTMR9, AF131216.4, TDH-AS1, FAM167A, NEIL2, FDFT1, AC069185.1, LONRF1, DLC1, TUSC3, ZDHHC2, VPS37A, CNOT7, SLC7A2, ASAH1, ENSG00000245281, XPO7, NUDT18, REEP4, POLR3D, MIR320A,
RHOBTB2, ENTPD4, ENSG00000253390, KCTD9, CDCA2, PPP2R2A, BNIP3L, SDAD1P1, DPYSL2, TRIM35, PTK2B, EPHX2, CLU, ELP3, ZNF395, EXTL3, KIF13B, SARAF, AC044849.1, WRN, PURG, ERLIN2, LOC102723701, RAB11FIP1, PLPP5,
ADAM9, TM2D2, GOLGA7, KAT6A, POLB, THAP1, ENSG00000286837, RNF170, HOOK3, MIR4469, HGSNAT, SPIDR, CEBPD, MCM4, PRKDC, PCMTD1, ENSG00000228801, RB1CC1, ENSG00000288818, MRPL15, CA8, RAB2A, ENSG00000251396, ASPH, MIR4470,
GGH, MTFR1, RRS1, RRS1-DT, MYBL1, SGK3, ENSG00000245910, CSPP1, COPS5, ARFGEF1, ARFGEF1-DT, RDH10, RPL7, RDH10-AS1, ZC2HC1A, ENSG00000286675, HEY1, LINC01607, ZBTB10, AC009812.1, FABP5, ENSG00000254027, IMPA1, CHMP4C, LRRCC1,
RMDN1, CPNE3, OSGIN2, TMEM64, LOC124906712, TRIQK, PDP1, MIR378D2HG, DPY19L4, INTS8, CCNE2, NDUFAF6, PLEKHF2, CFAP418, MTERF3, PTDSS1, CPQ, MTDH, AP002982.2, STK3, OSR2, AC016877.3, VPS13B, VPS13B-DT, SPAG1,
RNF19A, PABPC1, YWHAZ, ENSG00000253395, ZNF706, RRM2B, ENSG00000246263, UBR5, KLF10, LOC101927245, ENSG00000253669, AZIN1, ENSG00000253320, ENSG00000289653, ATP6V1C1, AP003550.1, ENSG00000253477, RIMS2, ENSG00000285982, OXR1, ENSG00000253582, EIF3E, EMC2, SYBU, ENSG00000248050,
EIF3H, UTP23, DSCC1, DEPTOR, ENSG00000245330, ZHX1, ATAD2, NTAQ1, FAM91A1, TMEM65, RNF139, RNF139-DT, MTSS1, SQLE, SQLE-DT, TRIB1, CASC11, CYRIB, ENSG00000253720, LOC124902026, ASAP1, NDRG1, ST3GAL1, ENSG00000261220, ENSG00000289050
